# Maternal oligohydramnios

Organism: Homo sapiens
Source: Enrichr library DisGeNET
Set type: genes associated with a disease
Resource: https://www.disgenet.org

Genes (57):
- ACE (angiotensin I converting enzyme)
- AGT (angiotensinogen)
- AGTR1 (angiotensin II receptor type 1)
- ALX4 (ALX homeobox 4)
- AMER1 (APC membrane recruitment protein 1)
- B9D1 (B9 domain containing 1)
- B9D2 (B9 domain containing 2)
- BMPER (BMP binding endothelial regulator)
- BUB1B (BUB1 mitotic checkpoint serine/threonine kinase B)
- CC2D2A (coiled-coil and C2 domain containing 2A)
- CEP290 (centrosomal protein 290)
- CERT1 (ceramide transporter 1)
- CHRM3 (cholinergic receptor muscarinic 3)
- COQ7 (coenzyme Q7, hydroxylase)
- CSPP1 (centrosome and spindle pole associated protein 1)
- DOCK6 (dedicator of cytokinesis 6)
- FBLN5 (fibulin 5)
- FBN1 (fibrillin 1)
- FGF20 (fibroblast growth factor 20)
- GMPPB (GDP-mannose pyrophosphorylase B)
- GREB1L (GREB1 like retinoic acid receptor coactivator)
- HBA1 (hemoglobin subunit alpha 1)
- HBA2 (hemoglobin subunit alpha 2)
- HSPA9 (heat shock protein family A (Hsp70) member 9)
- HYMAI (hydatidiform mole associated and imprinted)
- INVS (inversin)
- ITGA8 (integrin subunit alpha 8)
- KIF14 (kinesin family member 14)
- LARS2 (leucyl-tRNA synthetase 2, mitochondrial)
- LIFR (LIF receptor subunit alpha)
- MBTPS2 (membrane bound transcription factor peptidase, site 2)
- MKS1 (MKS transition zone complex subunit 1)
- NEK8 (NIMA related kinase 8)
- NEK9 (NIMA related kinase 9)
- NPHP3 (nephrocystin 3)
- PAX2 (paired box 2)
- PKHD1 (PKHD1 ciliary IPT domain containing fibrocystin/polyductin)
- PLAGL1 (PLAG1 like zinc finger 1)
- POR (cytochrome p450 oxidoreductase)
- REN (renin)
- RET (ret proto-oncogene)
- RNU4ATAC (RNA, U4atac small nuclear)
- RPGRIP1 (RPGR interacting protein 1)
- RPGRIP1L (RPGRIP1 like)
- SEC24D (SEC24 homolog D, COPII component)
- TALDO1 (transaldolase 1)
- TCTN2 (tectonic family member 2)
- TCTN3 (tectonic family member 3)
- TMEM107 (transmembrane protein 107)
- TMEM216 (transmembrane protein 216)
- TMEM231 (transmembrane protein 231)
- TMEM67 (transmembrane protein 67)
- TMEM70 (transmembrane protein 70)
- WDPCP (WD repeat containing planar cell polarity effector)
- WDR73 (WD repeat domain 73)
- WNT4 (Wnt family member 4)
- ZNF592 (zinc finger protein 592)
